Organism: Homo sapiens
Source: Harmonizome dataset HuGE Navigator Gene-Phenotype Associations
Set type: phenotype
Association: gene-phenotype associations by automated GWAS curation
Measurement: genetic association by text-mining

Genes (24):
APOE, BDNF, COMT, CPOX, GCLC, GCLM, GGT1, GPX1, GPX4, GSR, GSS, GSTM1, GSTM3, GSTP1, GSTT1, MT1A, MT1E, MT1G, MT1M, MT2A, MT4, MTF1, SELENOP, SLC6A4

Gene set: Mercury Poisoning, Nervous System
